Schistosomiasis
Homo sapiens, Enrichr library Rare Diseases GeneRIF ARCHS4 Predictions

Set type: genes associated with a disease
Resource: https://www.ncbi.nlm.nih.gov/gene/about-generif

Genes (200):
ABCD1, ACOD1, ACP5, ACSL1, ADGRE2, ADORA2A, ADPRH, AMPD3, APOL3, AQP9, ARAP1, ARHGAP31, BCL2A1, BCL3, C1QA, C1QC, C3AR1, C5AR1, CAPG, CASP5, CCL3L3, CCR1, CCR5, CCRL2, CD14,
CD163, CD274, CD4, CD40, CD53, CD68, CD86, CEBPB, CH507-9B2.1, CMKLR1, CMPK2, COXFA4L3, CREG1, CSF1R, CTSB, CTSH, CTSL, CTSS, CTSZ, CXCL16, CXCL3, CYBB, DHX58, DRAM1, DUSP5,
EHD1, ELF4, ELL, EMILIN2, EPSTI1, FCER1G, FCGRT, FLVCR2, FOLR2, FPR3, FTL, GBP1, GBP2, GM2A, GPR132, GPR84, GRAMD1A, GRN, HCK, HELZ2, HLA-A, HLA-DRB1, ICAM1, IER3, IFI30,
IFI35, IFIH1, IFIT3, IFNGR2, IL10, IL10RA, IL15RA, IL1B, IL1RN, IL27, IRAK2, IRF5, IRF7, ISG20, ITGAX, KMO, LACTB, LAMP1, LAP3, LAPTM5, LCP2, LGALS9, LGMN, LILRB1, LILRB2,
LILRB3, LILRB4, LILRB5, LITAF, LY96, LYN, MAN2B1, MAP2K3, MAPKAPK2, METRNL, MGAT1, MMP19, MMP9, MOB3C, MSC, MVP, MX2, MYO9B, NCF2, NEURL3, NFKB1, NFKB2, NFKBIE, NINJ1, NIPAL4,
NOD2, NPL, OAS2, OASL, OGFR, OSCAR, PARP10, PARP12, PARP14, PFKFB3, PIK3AP1, PIK3R5, PILRA, PIM3, PLAUR, PLEK, PLEKHO1, PLEKHO2, PML, PPP1R18, PRKCD, PSAP, PTGS2, PTPN1, RAB20,
RAB7B, RAPGEF1, RELB, RHOG, RNF19B, SBNO2, SIGLEC1, SIGLEC9, SIRPA, SLAMF1, SLAMF7, SLC15A3, SLC2A6, SLC43A2, SOCS1, SOCS3, SOD2, SPHK1, SPI1, SPSB1, SQOR, SRC, STAB1, STX11, TAP1,
TCIRG1, THEMIS2, TICAM1, TLR2, TLR8, TMBIM1, TMEM127, TNF, TNFAIP2, TNFAIP8, TNFRSF14, TNFRSF1B, TNFSF9, TNIP1, TOM1, TRAF1, TRIM25, TYMP, TYROBP, UNC93B1, VASP, VAV1, VSIG4, ZC3H12A, ZNFX1
